Organism: Aspergillus nidulans FGSC A4
Source: Gene Ontology annotations
Aspect: cellular component
Evidence codes: IBA biological aspect of ancestor; IDA direct assay; IEA electronic annotation

Genes annotated directly (10):
- ANIA_02903 (proteinase A): is active in, IBA | located in, IEA
- ANIA_10351 (M18 family aminopeptidase): is active in, IBA | located in, IEA
- azgA (protein azgA): located in, IDA PMID:17126042
- uapC: is active in, IBA | located in, IDA PMID:14643258
- ANIA_11070 (M18 family aminopeptidase): is active in, IBA | located in, IEA
- ANIA_04615 (protein surG): located in, IDA PMID:20693301
- tor (phosphatidylinositol kinase-related protein kinase torA): located in, IDA PMID:24599037
- ANIA_10563 (alkaline phosphatase): is active in, IEA | located in, IEA
- uapA: is active in, IBA | located in, IDA PMID:16923727; IDA PMID:17126042; IDA PMID:20002879
- ANIA_06118 (dicarboxylic amino acid permease agtA): located in, IDA PMID:19168757; IDA PMID:22489878

Genes annotated directly: located in, IEA (7):
- ANIA_01133 (Bax inhibitor-1 family protein)
- ANIA_08488 (palmitoyltransferase YKT6)
- ANIA_04718 (V-type proton ATPase proteolipid subunit)
- ANIA_10804 (battenin family protein)
- ANIA_06986 (calcium/hydrogen antiporter)
- ANIA_00471 (protein vcxA)
- yvc1 (protein yvc1)

Genes annotated directly: is active in, IBA (19):
- ANIA_00275 (putative L-cystine transporter)
- ANIA_00831 (SSH4 family protein)
- ANIA_01148 (endopolyphosphatase)
- ANIA_01426 (S10 family peptidase)
- ANIA_02418 (tethering complex ATP-binding subunit VPS33)
- ANIA_02651 (RTA1 domain-containing protein)
- ANIA_02669 (RTA1 domain-containing protein)
- ANIA_03408 (peptide MFS transporter)
- ANIA_04018 (M28 family metallopeptidase)
- ANIA_04904 (anion exchange family protein)
- ANIA_04912 (RTA1 domain-containing protein)
- ANIA_04925 (M28 family metallopeptidase)
- ANIA_05350 (RTA1 domain-containing protein)
- ANIA_05683 (uncharacterized protein)
- ANIA_08102 (aspartyl protease pepAc)
- ANIA_09464 (uncharacterized protein)
- ANIA_11208 (RTA1 domain-containing protein)
- cp1 (putative carboxypeptidase S1)
- cpyA

Genes annotated directly: is active in, IEA (4):
ANIA_03927, hmt1, ANIA_07721, pkaA

Further genes annotated to more specific terms (81):
ANIA_01423, ANIA_07510, ANIA_06623, ANIA_05876, ANIA_01211, ANIA_02876, ANIA_08796, ams1, ANIA_04235, ANIA_05632, ANIA_07839, atg18, schA, ANIA_05606, ANIA_04416, ANIA_10637, ANIA_07314, ANIA_01240, ANIA_01766, mch1, ANIA_08150, ANIA_10338, ANIA_10682, ANIA_03681, ANIA_03472,
atg8, ANIA_03665, ANIA_05720, ANIA_06544, ANIA_05821, ncr1, ANIA_02531, ANIA_01545, ANIA_02053, ANIA_04019, ANIA_07879, vac8, ANIA_08340, ANIA_10166, ANIA_04990, ANIA_10849, vp16, ANIA_00301, ANIA_07729, ANIA_02070, ANIA_01576, ANIA_05198, ANIA_00890, ANIA_07272, avaA,
atg22-1, ANIA_02288, ANIA_04408, ANIA_02679, ANIA_05083, ANIA_03898, ANIA_01335, ANIA_03888, ANIA_09165, ANIA_00201, npc2, ANIA_02934, ANIA_05856, mon1, ANIA_00015, atg22-2, ANIA_03168, ANIA_04477, ANIA_00953, ANIA_11244, ANIA_10115, ANIA_00110, ANIA_00225, ANIA_10221, atg1,
cps1, AN5812, ANIA_05857, ANIA_07173, ANIA_10791, ANIA_10986

GO term: fungal-type vacuole
A vacuole that has both lytic and storage functions. The fungal vacuole is a large, membrane-bounded organelle that functions as a reservoir for the storage of small molecules (including polyphosphate, amino acids, several divalent cations (e.g. calcium), other ions, and other small molecules) as well as being the primary compartment for degradation. It is an acidic compartment, containing an ensemble of acid hydrolases. At least in S. cerevisiae, there are indications that the morphology of the vacuole is variable and correlated with the cell cycle, with logarithmically growing cells having a multilobed, reticulated vacuole, while stationary phase cells contain a single large structure.
Identifier: GO:0000324
Synonyms: vacuole, cell cycle-correlated morphology
Parent terms: is a storage vacuole; is a lytic vacuole
Child terms with annotated genes: fungal-type vacuole lumen (6); fungal-type vacuole membrane (83)
